Organism: Homo sapiens
Source: Enrichr library Rummagene signatures
Set type: gene sets mined from supplementary tables of open-access papers
Resource: https://rummagene.com/

Labelled up (281):
AADACL3, AARS1, ABCG2, ACAA1, ACAA2, ACADM, ACE2, ACOX1, ADGRG6, ADK, AFG3L2, AHNAK, AIMP2, ALDH6A1, ALOX5, ALPG, ALPI, ALPP, AMY1A, AMY1B, AMY1C, AMY2A, AMY2B, ANXA11, ANXA3,
ANXA7, ANXA8, ANXA8L1, APELA, ARHGAP36, ARPC1B, ATAD3A, ATAD3B, ATAD3C, ATP6V0A4, ATP6V0D2, ATP6V1B1, ATXN10, AXL, BACE2, BICDL2, BIN1, CALB1, CATSPERH, CBR4, CCDC106, CCDC152, CCDC22, CCR7, CDX1,
CKB, CLDN10, CLDN4, CNDP2, COL18A1, COPG1, CREB3L1, CSF2RA, CYC1, DACT2, DLG3, DLX3, DLX4, DNMT3B, DUSP9, DYSF, EBF4, ECHS1, EHD4, EPCAM, FABP3, FASN, FGF4, FH, FLNB,
FOXN3, FOXO4, FUCA2, FZD5, GARIN5B, GATA2, GATB, GATD3, GCLM, GCSH, GDPD2, GJA5, GJD3, GOT2, GPI, GRAMD4, GRHL2, GRHL3, HAPLN1, HAPLN4, HAUS1, HAVCR2, HELZ2, HMOX1, HNF1B,
HPDL, HPGD, HPN, HSD17B4, HSPB8, HTATIP2, IER2, IGFALS, IL11, IL2RB, IMPACT, ISYNA1, KCNAB3, KCTD17, KRT19, KRT7, LACTB2, LAMA1, LAMC1, LIMK2, LRFN1, LRP2, LRRC25, LRRC45, LYPLA2,
MAGEA1, MAGEA10, MAGEA11, MAGEA12, MAGEA2, MAGEA2B, MAGEA3, MAGEA4, MAGEA6, MAGEA8, MAGEA9, MAGEA9B, MDH2, ME2, MEAK7, MGAT3, MOB3B, MPP1, MSH5, MX1, MX2, MXRA7, MYCT1, MYL7, NADK,
NDUFS1, NEURL2, NFKBID, NID1, NIT2, NLRP2, NLRP7, NMI, NNT, NXNL2, OAF, P2RX6, PALM2AKAP2, PANX2, PET117, PFKL, PGK1, PGM2, PHKB, PKMYT1, PLEKHF1, PLEKHH2, PLXNB3, PORCN, PPP1R16B,
PPP1R3F, PRODH, PROS1, PRR15L, PRSS23, PRSS8, PTGR1, PYGB, QARS1, RAB25, RBBP8NL, RERE, RFLNB, RHBDL1, RIMS3, RMDN1, RNF222, SARS2, SBK3, SCARA3, SCP2, SELENOP, SEMA6A, SEMA6B, SERPINB1,
SH3GL3, SH3GLB2, SH3KBP1, SLC12A3, SLC16A2, SLC19A1, SLC1A3, SLC30A2, SLC44A2, SLC4A1, SLC6A6, SLC7A2, SLC7A4, SLC7A8, SLX1A, SLX1B, SMAD5, SMIM32, SMIM5, SMPDL3A, SND1, SOX17, SPTLC2, SRGAP3, SRPK3,
SSTR3, ST8SIA1, STIMATE, STX7, SUCLG2, SULT1A1, SULT1A2, SULT1A3, SULT1A4, SUN3, SYSRN, TACSTD2, TAFA5, TALDO1, TAX1BP3, TDRP, TGM2, THNSL1, THOC6, TKT, TMPRSS13, TPM4, TRIM43, TRIM43B, TRIM49,
TRIM49B, TRIM49C, TRIM49D1, TRIM49D2, TRIM51, TRIM51G, TRIM64, TRIM64B, TRIM64C, TRIM77, TRIP10, TTYH1, TUBB3, UBA3, UBE2J1, UCHL5, UCKL1, UPRT, UQCRC2, VGLL1, VRK2, WDR18, WNT1, WNT6, WNT7B,
XPNPEP2, ZBTB25, ZDHHC8, ZFYVE28, ZNF750, ZNF787

Gene list: PMC9246109-pbio.3001682.s004.xlsx-deseq TypeRvsTypeIII up-Ensembl Gene ID
Study: PMC9246109
